Organism: Danio rerio
Source: Gene Ontology annotations
Aspect: molecular function
Evidence codes: IBA biological aspect of ancestor; IMP mutant phenotype

Genes annotated directly (3):
- ldlra: enables, IMP PMID:25201834; IBA
- lrp10 (low density lipoprotein receptor-related protein 10): enables, IBA
- lrp1ba (low density lipoprotein receptor-related protein 1Ba): enables, IBA

GO term: low-density lipoprotein particle receptor activity
Combining with a low-density lipoprotein particle and delivering the low-density lipoprotein particle into the cell via endocytosis.
Identifier: GO:0005041
Synonyms: LDL receptor; LDLR activity
Parent terms: is a lipoprotein particle receptor activity
